Regulator: Tbx15 (T-box 15)
Species: Mus musculus
Database: RegNetwork

Targets (1):
- Tlx3 (T cell leukemia, homeobox 3)
